PMC10247733-41408 2023 863 MOESM3 ESM.pdf-709-ZNF77 ZNF77
Homo sapiens, Enrichr library Rummagene transcription factors

Study: PMC10247733
Set type: gene sets mined from supplementary tables of open-access papers
Resource: https://rummagene.com/

Genes (33):
- APBA3 (amyloid beta precursor protein binding family A member 3)
- ATCAY (ATCAY kinesin light chain interacting caytaxin)
- CACTIN (cactin, spliceosome C complex subunit)
- CELF5 (CUGBP Elav-like family member 5)
- CREB3L3 (cAMP responsive element binding protein 3 like 3)
- DAPK3 (death associated protein kinase 3)
- DOHH (deoxyhypusine hydroxylase)
- EEF2 (eukaryotic translation elongation factor 2)
- FZR1 (fizzy and cell division cycle 20 related 1)
- GIPC3 (GIPC PDZ domain containing family member 3)
- GNA11 (G protein subunit alpha 11)
- GNA15 (G protein subunit alpha 15)
- HMG20B (high mobility group 20B)
- MAP2K2 (mitogen-activated protein kinase kinase 2)
- MATK (megakaryocyte-associated tyrosine kinase)
- MFSD12 (major facilitator superfamily domain containing 12)
- MRPL54 (mitochondrial ribosomal protein L54)
- NCLN (nicalin)
- NFIC (nuclear factor I C)
- NMRK2 (nicotinamide riboside kinase 2)
- PIAS4 (protein inhibitor of activated STAT 4)
- PIP5K1C (phosphatidylinositol-4-phosphate 5-kinase type 1 gamma)
- S1PR4 (sphingosine-1-phosphate receptor 4)
- SIRT6 (sirtuin 6)
- SMIM24 (small integral membrane protein 24)
- TBXA2R (thromboxane A2 receptor)
- TEKTIP1 (tektin bundle interacting protein 1)
- TJP3 (tight junction protein 3)
- TLE2 (TLE family member 2, transcriptional corepressor)
- TLE5 (TLE family member 5, transcriptional modulator)
- TLE6 (TLE family member 6, subcortical maternal complex member)
- ZBTB7A (zinc finger and BTB domain containing 7A)
- ZFR2 (zinc finger RNA binding protein 2)
